Organism: Caenorhabditis elegans
Source: WormEnrichr library GO Biological Process AutoRIF
Set type: genes linked to the term through PubMed papers that mention both

Genes (28):
- wago-4 (Argonaute protein wago-4)
- csn-5 (COP9 signalosome complex subunit 5)
- prx-5 (TPR_REGION domain-containing protein)
- deps-1 (P-granule-associated protein deps-1)
- vbh-1 (RNA helicase)
- sir-2.4 (NAD-dependent protein deacetylase sir-2.4)
- pgl-1 (Guanyl-specific ribonuclease pgl-1)
- let-711 (CCR4-NOT transcription complex subunit let-711)
- cgh-1 (ATP-dependent RNA helicase cgh-1)
- ego-1 (RNA-directed RNA polymerase)
- unc-11 (Phosphatidylinositol-binding clathrin assembly protein unc-11)
- ain-1 (ALG-1 INteracting protein)
- kgb-1 (GLH-binding kinase 1)
- glh-2 (ATP-dependent RNA helicase glh-2)
- glh-1 (ATP-dependent RNA helicase glh-1)
- glr-1 (Glutamate receptor 1)
- zyx-1 (Zyxin)
- mex-5 (Zinc finger protein mex-5)
- glh-3 (ATP-dependent RNA helicase glh-3)
- ife-1 (Eukaryotic translation initiation factor 4E-1;eIF-4F 25 kDa subunit)
- glh-4 (ATP-dependent RNA helicase glh-4)
- pgl-3 (Guanyl-specific ribonuclease pgl-3)
- laf-1 (ATP-dependent RNA helicase laf-1)
- drh-3 (Helicase ATP-binding domain-containing protein)
- mbk-2 (Dual specificity tyrosine-phosphorylation-regulated kinase mbk-2)
- rde-4 (DRBM domain-containing protein)
- prx-1 (Peroxisomal ATPase PEX1)
- pptr-1 (Serine/threonine-protein phosphatase 2A regulatory subunit pptr-1)

Gene set: P granule assembly (GO:1903863)
